Organism: Homo sapiens
Source: Harmonizome dataset COSMIC Cell Line Gene CNV Profiles
Set type: cell line
Association: gene-cell line associations by copy number variation of gene across cell lines
Measurement: copy number variation by microarray

Low copy number (2):
GRID2, EEF1DP3

Gene list: KOSC-2
